oxidoreductase activity, acting on CH-OH group of donors
Dictyostelium discoideum, Gene Ontology annotations

Catalysis of an oxidation-reduction (redox) reaction in which a CH-OH group act as a hydrogen or electron donor and reduces a hydrogen or electron acceptor.

Identifier: GO:0016614
Parent terms: is a oxidoreductase activity
Child terms with annotated genes: lactate dehydrogenase activity (2); malate dehydrogenase activity (4); oxidoreductase activity, acting on the CH-OH group of donors, NAD or NADP as acceptor (58); oxidoreductase activity, acting on the CH-OH group of donors, cytochrome as acceptor (1); oxidoreductase activity, acting on the CH-OH group of donors, oxygen as acceptor (2); oxidoreductase activity, acting on the CH-OH group of donors, quinone or similar compound as acceptor (1); (2R)-oxo-acid reductase activity (2); (S)-2-hydroxyglutarate dehydrogenase activity (2); hydroxyacid-oxoacid transhydrogenase activity (1); (R)-2-hydroxyglutarate dehydrogenase activity (1)
Aspect: molecular function
Evidence codes: IEA electronic annotation

Genes annotated directly: enables, IEA (13):
g6pd-1, hao, DDB_G0273437, DDB_G0293034, DDB_G0273503, chdh, DDB_G0267656, DDB_G0272128, adhfe1, DDB_G0275049, DDB_G0292042, DDB_G0272154, g6pd-2

Further genes annotated to more specific terms (53):
- adh5 (alcohol dehydrogenase, class 3)
- alrA (aldehyde reductase)
- alrB (aldo-keto reductase)
- alrC (aldo-keto reductase)
- alrE (aldo-keto reductase)
- alrF (aldo-keto reductase)
- DDB_G0268322 (zinc-containing alcohol dehydrogenase)
- DDB_G0269356 (hypothetical protein)
- DDB_G0270184 (hypothetical protein)
- DDB_G0270806 (hypothetical protein)
- DDB_G0271680 (zinc-containing alcohol dehydrogenase)
- DDB_G0271740 (zinc-containing alcohol dehydrogenase)
- DDB_G0271780 (zinc-containing alcohol dehydrogenase)
- DDB_G0272628 (zinc-containing alcohol dehydrogenase)
- DDB_G0273155 (zinc-containing alcohol dehydrogenase)
- DDB_G0273921 (zinc-containing alcohol dehydrogenase)
- DDB_G0274085 (zinc-containing alcohol dehydrogenase)
- DDB_G0277203 (NAD-dependent epimerase/dehydratase family protein)
- DDB_G0278797 (hypothetical protein)
- DDB_G0280465 (hypothetical protein)
- DDB_G0281487 (3beta-hydroxysteroid dehydrogenase)
- DDB_G0283951 (hypothetical protein)
- DDB_G0284351 (hypothetical protein)
- DDB_G0286637 (2-dehydropantoate 2-reductase)
- DDB_G0286833 (hypothetical protein)
- DDB_G0287277 (NAD-dependent epimerase/dehydratase family protein)
- DDB_G0287677 (hypothetical protein)
- DDB_G0289057 (hypothetical protein)
- DDB_G0289061 (short-chain dehydrogenase/reductase family protein)
- DDB_G0289259 (hypothetical protein)
- DDB_G0292602 (hypothetical protein)
- gnd (6-phosphogluconate dehydrogenase)
- guaB (IMP dehydrogenase)
- hibA (3-hydroxyisobutyrate dehydrogenase)
- hmgA (hmg CoA reductase A)
- hmgB (hmg CoA reductase B)
- idhA (isocitrate dehydrogenase (NAD+))
- idhB (isocitrate dehydrogenase (NAD+))
- idhC (isocitrate dehydrogenase (NADP+))
- idhM (isocitrate dehydrogenase (NADP+))
- ksrA-1 (3-dehydrosphinganine reductase)
- ksrA-2 (3-dehydrosphinganine reductase)
- ldhA (D-lactate dehydrogenase)
- malA (NADP malic enzyme)
- mdhA (malate dehydrogenase)
- mdhB (malate dehydrogenase)
- mdhC (malate dehydrogenase)
- mfeA (hypothetical protein)
- mfeB (hypothetical protein)
- pksB (3-oxoacyl-[acyl-carrier protein] reductase)
- serA (3-phosphoglycerate dehydrogenase)
- sr (sepiapterin reductase)
- tkrA (2-keto-D-gluconate reductase)
